C32_SKIN
Homo sapiens, Harmonizome dataset CCLE Cell Line Proteomics

Melanoma cell line (Cancer Cell Line Encyclopedia)

Link: https://depmap.org/portal/cell_line/C32_SKIN
Set type: cell line
Association: gene-cell line associations by differential expression of genes across cell lines
Measurement: protein expression by mass spectrometry

Genes (321):
USP20, PARL, FTH1, TMEM120B, SACK1G, FBXW9, MTDH, NT5E, MAGOHB, MRPL50, LIN52, WWC1, LRP4, H1-1, MMAA, FAAH, PLPP2, MDK, SARDH, EPHB2, PCDHB2, C6orf89, CNOT7, CCDC88B, STRIP1,
CPSF6, CDKAL1, LRRC8E, FBN1, HLA-B, ADAMTSL4, GOLM2, ANAPC10, ERRFI1, LDLR, RSAD1, PDE8A, EGFR, NFKBIB, ELP4, NHP2, HJURP, NFATC3, OXLD1, ZBTB4, CCNB2, RASAL1, C3, PSMD12, CENATAC,
RWDD4, HABP2, ANKRD49, ARL13B, TSSC4, CEBPG, FMR1, PSAP, NDUFB8, PNP, CENPN, TMEM186, RAD50, STK3, WAS, SMOC1, MAPKAPK3, ABCD4, GALNT3, MSMO1, PSMG3, CCN1, RBM18, BLOC1S2, PXDN,
ANAPC16, NDRG3, EDRF1, AGO1, MEX3D, STAG2, CREBBP, RELA, IPO4, UBA52, S100A14, RP2, TAF12, CMSS1, MEAF6, STXBP2, TGFB1, NPEPL1, SLC9A6, SP2, SCAMP2, DIS3, POF1B, BZW1, MTMR9,
C18orf32, ZDHHC6, CARD11, SCLT1, SUMO3, ARHGAP17, PBXIP1, RIPK1, CLUH, CPOX, ARHGEF7, TP53BP1, LCP2, CYP20A1, CARS2, PRPF39, RHOBTB3, CMIP, ITGA5, PKP2, UBE3B, ZNF318, NOL4L, COL8A1, GLRX5,
IFT140, DBT, UNG, MOB3A, PPAN, AKTIP, GALT, BAD, TOR4A, GAP43, EIF3K, CHDH, EPHA5, CNOT11, IKBIP, MORF4L1, VPS28, ACSL3, ZFHX3, OTULIN, ZC3H14, PATJ, MB, CTNNBIP1, HNRNPF,
ATAD1, XRCC6, BCL7B, ISY1, TMEM126B, PROCR, DDX20, SLC35A3, PANX1, SEC23A, PIAS2, UBXN4, USP16, NRGN, RNF130, FIP1L1, PTK7, TOR1AIP2, CPNE1, SCIN, CSTF1, EXOSC7, SRGAP3, MUC1, BICC1,
NOL7, SIPA1L3, TECPR2, WDR44, EIF3G, MAN2B1, CD81, RHOT1, GOLIM4, PRPF8, PCSK9, CSTF2, FOXP1, KRT13, GOSR2, GANAB, PHF20, NDUFB1, HLTF, SIRT7, FLOT2, SLC16A1, FMC1, GIPC1, SRSF7,
MED30, CENPH, MTARC2, CHMP5, PSME3, TAMM41, PABPC1L, MYO5A, HIBCH, CXADR, ZC3H7A, PIGA, TRAPPC2, SRSF5, VASP, LRG1, PIK3CD, ZC3H12C, SIRAL2, ASH2L, CCDC57, B4GALT4, PLD3, WDR26, THOP1,
SBF1, FUBP3, TBCD, ZFPL1, SUMO1, CASP7, TESC, LPCAT2, DNAJC16, RPS28, PAK4, TMEM70, CRIM1, BCCIP, ZNF830, RPS25, INO80E, ADAMTS1, CYP51A1, PDZK1, MRI1, COX4I1, CLTC, BST2, ECI1,
HSPA8, AIF1L, DNAJB12, SLC75A1, PLG, ENDOG, PLTP, PNO1, MRPL1, NAALADL2, SLC2A8, TMTC3, TGM2, SULF2, BCL2L12, MEA1, ERG28, FABP3, MRGBP, GALM, RCOR1, RABEP2, HLA-DMB, NOP53, CNNM3,
AGTRAP, IRF6, ANKRD31, ALKBH4, PPDPF, CTDSP1, VMA12, FAIM, RAB3IP, SEH1L, HSD17B2, RPL22, TBP, SGPP1, TRIM16, CDC45, ITGA3, BMP1, ATF3, DNAJA3, GAS2L1, NUP43, CPA4, NUFIP2, TMEM87B,
TMPO, HNF1A, BAG4, WAC, SLC6A2, RALB, RECK, SELENBP1, DCBLD1, R3HCC1, SCARB2, APBB1, CLPP, GOLGA2, HK1, NENF, RPL13, PLEKHA6, LGALS9C, ZBTB1, TAF9
